# capillary hemangioma

Organism: Homo sapiens
Source: Alliance of Genome Resources disease annotations
Evidence codes: IAGP association of genotype and phenotype; IEP expression pattern

A hemangioma that is characterized by the presence of capillary-sized vascular channels without prominent epithelioid endothelial cells.

Associated genes (6):
- ANTXR1 (ANTXR cell adhesion molecule 1): implicated, IAGP
- CCN1 (cellular communication network factor 1): marker, IEP PMID:33587560
- FLT4 (fms related receptor tyrosine kinase 4): implicated, IAGP
- KDR (kinase insert domain receptor): implicated, IAGP
- SLC2A1 (solute carrier family 2 member 1): marker, IEP PMID:17554865
- VEGFA (vascular endothelial growth factor A): marker, IEP PMID:26957058

Further genes annotated to more specific terms (11):
- CCND1 (cyclin D1)
- CXCR4 (C-X-C motif chemokine receptor 4)
- DLL4 (delta like canonical Notch ligand 4)
- EIF2AK4 (eukaryotic translation initiation factor 2 alpha kinase 4)
- EPAS1 (endothelial PAS domain protein 1)
- HEY1 (hes related family bHLH transcription factor with YRPW motif 1)
- MMP3 (matrix metallopeptidase 3)
- NOTCH4 (notch receptor 4)
- SLC18A1 (solute carrier family 18 member A1)
- VHL (von Hippel-Lindau tumor suppressor)
- VHLL (VHL like)

Identifier: DOID:2725
Synonyms: capillary haemangioma; capillary hemangiomas; cellular hemangioma of infancy; congenital vascular hamartoma; congenital vascular naevus; infantile hemangioma
Parent terms: is a bone benign neoplasm; is a capillary disease; is a hemangioma; is a orbital disease
Child terms with annotated genes: pulmonary venoocclusive disease 2 (1); hemangioblastoma (10)
